Organism: Rattus norvegicus
Source: Rat Genome Database disease ontology annotations
Evidence codes: ISO sequence orthology

Genes annotated directly (1):
- Nfix (nuclear factor I X): ISO from CTD; ISO from OMIM; ISO from ClinVar PMID:17576681

Disease: Marshall-Smith syndrome
A syndrome that is characterized by advanced bone age, failure to thrive, respiratory problems, dysmorphic facial features, and variable mental retardation.
Identifier: DOID:0050858
Synonyms: MRSHSS
Parent terms: is a septooptic dysplasia; is a bone development disease; is a syndrome; is a Multiple Abnormalities; is a Craniofacial Abnormalities
